Organism: Homo sapiens
Source: Enrichr library Jensen TISSUES
Set type: genes or proteins expressed in a tissue or cell type
Resource: http://tissues.jensenlab.org/

Genes (9):
- DCX (doublecortin)
- ESCO2 (establishment of sister chromatid cohesion N-acetyltransferase 2)
- FLG (filaggrin)
- GFAP (glial fibrillary acidic protein)
- IVL (involucrin)
- KRT2 (keratin 2)
- LORICRIN (loricrin cornified envelope precursor protein)
- RBFOX3 (RNA binding fox-1 homolog 3)
- SERPINA3 (serpin family A member 3)

Gene set: Juxtaglomerular_cell
